# C4-dicarboxylate transmembrane transporter activity

Organism: Xenopus tropicalis
Source: Gene Ontology annotations
Aspect: molecular function
Evidence codes: IEA electronic annotation

Enables the transfer of C4-dicarboxylate from one side of a membrane to the other.

Genes annotated directly (1):
- slc13a2 (solute carrier family 13 member 2): enables, IEA

Further genes annotated to more specific terms (9):
cd151, slc13a3, slc13a5, slc1a4, slc1a5, slc25a12, slc25a13, slc25a18, slc25a22l

Identifier: GO:0015556
Parent terms: is a dicarboxylic acid transmembrane transporter activity
Child terms with annotated genes: oxaloacetate transmembrane transporter activity (1); fumarate transmembrane transporter activity (1); malate transmembrane transporter activity (1); succinate transmembrane transporter activity (4); L-aspartate transmembrane transporter activity (6)
